Compound: CARBENOXOLONE
Species: Homo sapiens
Database: Probes & Drugs

Targets (37):
- ADRA1A (adrenoceptor alpha 1A): cellular pActivity 5.07
- ADRA2A (adrenoceptor alpha 2A): cellular pActivity 4.89
- CHRM2 (cholinergic receptor muscarinic 2): cellular pActivity 5.0
- CNR1 (cannabinoid receptor 1): cellular pActivity 4.58
- GJA1 (gap junction protein alpha 1): inhibitor
- GJA10 (gap junction protein alpha 10): inhibitor
- GJA3 (gap junction protein alpha 3): inhibitor
- GJA4 (gap junction protein alpha 4): inhibitor
- GJA5 (gap junction protein alpha 5): inhibitor
- GJA8 (gap junction protein alpha 8): inhibitor
- GJA9 (gap junction protein alpha 9): inhibitor
- GJB1 (gap junction protein beta 1): inhibitor
- GJB2 (gap junction protein beta 2): inhibitor
- GJB3 (gap junction protein beta 3): inhibitor
- GJB4 (gap junction protein beta 4): inhibitor
- GJB5 (gap junction protein beta 5): inhibitor
- GJB6 (gap junction protein beta 6): inhibitor
- GJB7 (gap junction protein beta 7): inhibitor
- GJC1 (gap junction protein gamma 1): inhibitor
- GJC2 (gap junction protein gamma 2): inhibitor
- GJC3 (gap junction protein gamma 3): inhibitor
- GJD2 (gap junction protein delta 2): inhibitor
- GJD3 (gap junction protein delta 3): inhibitor
- GJD4 (gap junction protein delta 4): inhibitor
- GJE1 (gap junction protein epsilon 1): inhibitor
- HSD11B1 (hydroxysteroid 11-beta dehydrogenase 1): inhibitor; biochemical pActivity 6.48; cellular pActivity 6.04
- HSD11B2 (hydroxysteroid 11-beta dehydrogenase 2): cellular pActivity 6.77
- HTR1A (5-hydroxytryptamine receptor 1A): cellular pActivity 5.6
- HTR2A (5-hydroxytryptamine receptor 2A): cellular pActivity 4.66
- HTR2B (5-hydroxytryptamine receptor 2B): cellular pActivity 4.82
- PANX1 (pannexin 1): inhibitor; cellular pActivity 5.0
- PANX2 (pannexin 2): inhibitor
- PANX3 (pannexin 3): inhibitor
- PDE4D (phosphodiesterase 4D): biochemical pActivity 4.54
- PTPN1 (protein tyrosine phosphatase non-receptor type 1): biochemical pActivity 5.16
- SLCO1B1 (solute carrier organic anion transporter family member 1B1): cellular pActivity 5.84
- SLCO1B3 (solute carrier organic anion transporter family member 1B3): cellular pActivity 5.78
